Kinase: RNASEL (ribonuclease L) (part 2 of 2)
Species: Homo sapiens
Database: KEA3, STRING library
Content: functional partners from STRING

Associated proteins, continued:
ZNF81, RNASE1, ERO1A, CDKN2B, COL28A1, SEC63, SMC6, TNS4, ATP2A2, KMT2E, ZNF496, INPP5D, TGFB1, CALML4, ACYP1, AKT3, OCRL, IKBKG, ACTR3C, TOP1MT, CALML5, SASH1, SETX, ZNF251, GDF15,
ZNF273, ZNF33B, MICALL1, MAP3K11, ABI1, ZNF581, ACTL7B, ABCC8, ZNF746, IGF2, SPEG, ZIC3, EPHA10, PAF1, TRIM21, MRPS7, ZNF532, MYL7, IQSEC1, H4C11, EPHA4, ZNF141, BRCC3, NTRK1, PPP5D1P,
RAB7A, FNDC3A, DLK1, GLI3, UBE2N, ZNF133, RABEP2, HERC6, ZNF225, ABCF2, STMN2, PKLR, UAP1, DYNC1H1, BOLA2, TYK2, HMX2, STX7, DNAAF11, NAP1L3, POTEC, CDK8, ZFP64, CSNK1A1L, ZNF891,
ZNF573, DNAAF1, EXOC3L4, ZNF343, ZBTB45, KIF1C, GP1BB, ZNF860, ZNF780B, TRAT1, WDFY2, PP2D1, DNM3, ZNF747, GAPDHS, LRRC43, MYH6, SP7, ZNF460, DNAH2, ZGLP1, VAPB, KLF2, ZBTB34, AGFG2,
FZD7, SPTBN2, FHOD1, CYB5D2, CYLD, RGS1, LPXN, CCNJL, PPIL3, TUBA3C, DLG4, DDX55, ZNF83, CHEK2, BST2, JAG1, GBP1, PYGB, ZKSCAN1, ZNF773, ZNF660, APOA4, BRD4, ZSCAN21, TUBA4A,
CACNA1B, PLD2, ZFHX3, CORO6, PPIAL4A, ISOC1, PEX1, RPA2, ZNF805, RPL27, PEG3, AEBP2, TCP10L3, PIK3C2A, HSP90AB1, LIMS1, PALB2, CLXN, GNA15, CBLB, ZNF321P, BCL2L10, TUBA1A, EML5, ZNF19,
PLA2G4A, TRRAP, CACNA1D, BIRC5, MYB, HAS1, CDK13, HES1, ZNF528, BIVM-ERCC5, PKN1, FAM174C, ACTL8, CLEC4M, TRIM17, ABCG5, BCAP29, DOK5, DIRAS2, CNKSR2, NAPSA, STAT4, RXFP2, PRICKLE3, MYO9A,
CCNG1, FOXN1, ZFP90, PSMG2, HOPX, ERBIN, RASIP1, RAB9A, SDCBP, DOCK8, RASL10A, ZNF419, PCSK7, HSPG2, TYW5, ATF2, BCL2L14, KRABD5, HSPH1, ZNF236, MYO18B, TRIB1, CHAD, CDH13, VRK1,
ZNF845, RIDA, RIPK3, RNFT2, PIAS1, USO1, ZNF568, THADA, PSMB5, TMTC4, PSMD10, ZNF180, HES6, DUSP8, PVALB, ZNF628, MTPAP, PDIA3, NEK9, POTEF, PTPRK, IRF2, INHBA, ZNF615, MBTPS2,
ESCO2, SLC2A4, CCDC8, MYO1F, KIF26B, PPP4C, ZNF211, YWHAZ, ZNF404, PCNT, TLR9, SETDB2, ATP13A1, EPHA2, ANKRD17, ZNF548, DDX54, HPRT1, SMC2, MYOM2, LHX5, BACE1, HES4, LRRC15, CRIP3,
KLC1, PTPRM, SLFN5, SMARCA2, TMPRSS2, FOXO1, ITGAM, ZNF878, ZNF577, ZBTB33, PIK3CD, YBX1, SEC23B, DLGAP4, PRKCH, CTNNB1, WT1, USP41P, ZFAND5, RALGPS2, RCC2, MYO1C, CPAP, PRICKLE2, ZNF684,
MRPL44, KIF16B, ZBTB38, CAT, YARS1, ATF6, AZI2, TDP1, DNAH10, CSF1, CDK14, LIMD2, HELT, ACTN2, PAK5, FOXE3, CASK, TLR3, TLR10, IRF3, EARS2, ZNF80, TNNC1, COPS5, PI4KA,
ERAS, NTM, AREL1, PDZD2, H4C16, ZNF514, ZNF175, ZBTB21, TSSK6, CERS1, ATP4A, MACF1, ARF6, RGS16, TUT1, INPP5E, IFITM3, DUSP22, FBLIM1, UCKL1, BAG3, MAP3K15, DCLRE1C, UBE2K, ZKSCAN7,
DDX39A, UBE2C, EIF2S2, ANKRD45, ZNF780A, TP53, EEA1, ZNF776, INPP5B, AXIN2, PARD3B, ZNF584, ZSCAN9, PICK1, H4C15, BCL2L11, BMP10, E4F1, EFNB3, FOXO3, CD72, KIF18A, ZNF420, ZNF398, ABCB4,
ZNF714, SCGB2B2, ATP1A1, EPM2A, PSMB4, HPN, CHL1, CTDNEP1, KIF9, ZNF487, IRF8, ALG2, ATP1A2, TNS2, EPB41L5, KIF12, ZNF572, AMACR, LRRK2, RAX2, MYL12B, BCL6B, FKBP11, KIRREL3, APOBEC3F,
LINGO1, LRRIQ4, ZNF34, ZNF441, CCNB2, ZNF3, ZFP3, CYTH1, MYL10, OGT, ZNF397, LUM, ZNF223, ZNF415, NCKAP1L, HNRNPL, FMN1, ZNF784, CD244, ATM, EPYC, RGS14, ASB4, EIF4E, ZSCAN26,
AMFR, ARAP2, PBK, REL, LSM14A, LRRC32, ZNF114, LRRC8E, ZNF543, OPA1, EXOC8, NCOR1, ZNF652, NMRK1, SEC61B, MAPK6, SARDH, DMC1, ZNF366, EGR1, ZNF510, IGFALS, MLXIPL, RNASET2, KCTD19,
LRRC17, ANKRD60, SEC61A2, PDE12, PAG1, ZNF692, MYL2, KAT2A, ASAP1, LRCH2, ZNF320, CXCL9, PSMB7, ECPAS, SMC5, ZIM2, ISX, AGAP6, AP1G2, FIZ1, CLGN, TADA2A, ITSN2, DSCAML1, EPHA7,
KAT5, CENPE, KIFC1, ZNF200, ZNF23, ZFP82, RHOU, UBC, KIF2C, KLF15, ORMDL2, DDX49, EXO1, ANKS1A, ZNF580, MAP2K5, CCNI2, STAMBP, DVL3, SLC37A3, EIF2S1, ERBB3, TTN, HECTD2, NOTCH2,
KIRREL2, TNNC2, SSH2, CDK1, DAB2IP, DUSP9, H3-4, ZFP69B, KLHDC10, LRRC46, TAP2, UBA3, ATP8A1, NLRC4, ACTRT2, TSSK2, RERG, DOCK7, CTLA4, PLEKHG4B, NEDD8, RABL2B, LIMD1, SH3RF3, ZNF705B,
UTRN, PGRMC2, H4C9, BACE2, HLA-G, CD86, ADGRA1, TUBB2B, ABI3, DNAI4, EFNA4, CD40LG, TNFAIP3, TRIM2, ZNF226, PRG2, EPHB2, NCK2, RFX3, GYPC, ZNF595, SHOC2, SLC2A5, SPG7, ABCA10,
ZBTB22, JUP, PSD3, KLF4, TRIB2, RAB4A, NOTCH1, IFNL3, CNTN3, ASF1B, ZC3HAV1, TCP10L2, CFAP44, MYC, SOCS3, TBK1, SYNJ2, RIT1, RPS3, PAK2, SHPRH, ZNF710, DIS3, MAPK3, TRIM62,
SEBOX, DNAJC27, PTK2, DDX6, ATP7A, MEF2C, IFNAR1, BAZ2B, NKPD1, PLCG1, HLA-C, CASP9, UBE2A, RAD51C, ZNF221, MYH13, EIF4G2, TUBB, RASGRP1, PTPN4, PINK1, RGS8, PIK3C2G, LRRC38, PPP1R12B,
ZIC5, RGS20, GATA6, STAT2, TBP, KIF1B, DUSP18, ZNF639, ZFPM2, GCK, ATXN2L, WDTC1, SMAP2, RGS7, ZNF157, MAPK4, BCL2L2, LRRC23, NR2E3, PTPRC, DPRX, RNASE6, ZNF362, CNKSR3, RHOT1,
FOXB2, PPP1R27, JAZF1, KLK3, FOXL1, ZNF354B, LRRC61, NME8, CANX, GFI1, SPNS2, PCNA, RHOG, PCSK5, GNB1, TXN2, NAIP, BMP8A, CARD14, ITGB6, DNHD1, ZNF630, ITGB7, ZNF284, SCN5A,
USP47, ARVCF, ACTR3B, MCM8, ZNF616, MYL6, HELZ, BIRC6, GAS2L3, ZNF446, STAT6, MYH1, ZC3H12A, PARK7, PTPRZ1, SPAG6, TGFB2, ZFP2, TSSK3, CACNA1H, UBE2Z, LRGUK, ZNF787, ZFP92, TAF6,
PDK2, GNA14, DIRAS3, TUBA1B, RCC1L, PROP1, CSRP1, PPP5C, ZBTB16, NSF, KIF6, PCSK9, SMTNL2, ZXDB, APOL6, ACTR1B, EPB41L2, NFKBIA, EIF4G1, FOXB1, CHKB, MPP7, DNAH9, CLK3, LRRC57,
PPM1K, HES7, RAB25, DUX4L8, ZNF671, DPM1, ARF1, ZNF726, ZNF569, TXNDC9, CACNA1S, POTEG, HGS, ZNF248, ZNF257, HSPA14, IRS1, SF3A3, PTPRJ, MYL5, ZNF738, CRKL, PAX5, SPNS3, RFXANK,
DUX4L1, STK32B, ATP2B2, CLEC1A, PDP1, CACNA1I, RAB2A, RBL2, PFDN5, UBE3C, FA2H, STXBP6, ZFAND3, CASP3, ATR, TGFB3, TRIO, ZSCAN10, NLRC5, DERL3, EIF4A2, KPNA5, CCNI, MCF2L2, PLCH2,
IFNL2, CD1A, MAP3K6, IGHV3-11, ZNF322, CHCT1, OCLN, RHEBL1, ZNF790, ARFGEF2, PIK3C3, SHOX, ZNF837, HLA-A, MAPK10, ATAD1, SGTA, TNNI3K, DNAH11, FAM76A, DOCK10, ANKRD22, YWHAH, NHERF2, ZNF557,
HIC2, ZBTB4, OCM2, ATP8B1, ZNF547, KRT19, CLEC10A, TUBG1, PPTC7, MEF2A, TES, REN, PSMC1, PDZD4, E2F4, VRK3, DYRK4, PAX2, KIF13A, MYO1E, LLGL2, SHANK2, SMG1, GZF1, EGFR,
GALT, MICAL2, ZNF649, CDK3, ZNF169, DDX18, H4C7, ZNF471, SRF, RND3, HDAC4, ARL4D, ZNF772, DUX4, EFCAB7, RASGEF1B, PAX3, ANKRD37, LRRC3C, MYO18A, ANPEP, ZNF230, TSSK1B, CCNB3, LRRC26,
PEA15, FOXH1, CDKN2D, GAPDH, PIWIL4, DYRK1A, ZNF426, CORIN, ISLR, RAB22A, DUSP21, CABP5, PRRT2, ZNF189, TAF6L, SSH1, CFLAR, SP8, ZBTB41, CDC6, ZFYVE19, CBLC, IKZF2, JAG2, LIG4,
HSPA4, ATP13A5, TTC19, MYL1, RAD23B, PRKCD, ISLR2, ZNF708, IKZF4, NAP1L2, TUBA1C, ASH2L, ZXDA, LRRC20, NMRK2, ZNF721, KIF2A, ZNF480, INO80, FRMPD2, CALR3, TEP1, DOK4, H4C6, ZNF713,
SCUBE3, UBE2D4, AGAP4, HCN2, MCL1, MLLT1, SEL1L2, ZNF429, SUPT3H, DYNC2H1, SNRPA1, ADGRA3, ZNF432, ZNF658, AGAP5, FOXP3, ALG1L2, IFNA21, BHLHE40, PRDM10, SETD5, KIAA1614, PDIA4, DNAH1, KIF13B,
RAB39A, PIK3CB, ZNF383, OSR2, EPHA6, CDK2, ACTB, VASN, CSNK2A3, UCK2, DMPK, CKS2, ZNF782, ZNF77, ARL5C, TAF12, KDELR1, ZNF154, ZNF358, KIF24, RND2, LIMCH1, PSMD2, EPB41L4A, KLHDC9,
CCR2, ABCC10, EIF2AK1, ELF1, CUL4A, ZNF181, LHX8, GLUL, TRIM25, ABCC12, KIF20B, MAPK8, LRRC9, TRIM56, RALB, APOA1, SLC15A1, PDZK1, IL1RAPL2, ZBTB39, ZNF91, HIVEP3, EFNB2, YES1, SH2D1A,
EPB41L3, PLK3, IKZF3, PPIAL4F, LRRC24, TUBB6, SP9, ITGB8, RASGRP4, RGS21, EFCAB8, LRIG3, AGO2, ERLEC1, HSPA1A, IKZF1, FOXP2, ZNF778, PPIL4, GRAP2, ADGRL4, MACROH2A2, WDR37, RAB5A, MYOT,
RFX5, ZNF490, DCN, KAT8, MICAL1, HNF1B, POTEJ, GMDS, DDIT3, ABCB5, TTC28, DUSP2, KLF9, RAPGEF1, XIAP, PTPRS, SNED1, LRP2BP, SAMHD1, HMG20A, MPDZ, HSPA9, ZNF185, FOXE1, FBXW9,
TADA3, CISH, PLS1, UCK1, H4C12, SHC4, GATA3, ZNF613, ZNF524, MYH3, PPARG, ZNF155, SHC3, POTEI, JAK1, ZNF433, KCNIP4, UPK2, ZNF254, FRYL, MYBL2, ASAP2, WWTR1, YY1, DUXA,
EFCAB3, SIN3A, FRMD3, ZNF142, BCL2A1, H3C4, ARL8A, CTSE, TRUB2, RPS15, ARAP3, AXIN1, CTU1, GLIS3, ZNF431, UBA7, PTPRU, ZNF37A, EIF3F, FHOD3, MAPK7, PSMC6, ZNF467, INSR, NPHP3,
UBBP4, H3-7, LMX1B, RPGR, PABPC5, FOS, PLEKHH3, ADCY10, DRP2, DLL4, FOXM1, LHX2, TNFRSF1A, HES3, NOTCH2NLA, PARD6A, PCBP4, ACTRT3, MYL3, ELOC, PABPC4, DOK7, RGS13, GZMB, IQSEC3,
TPBGL, ZNF655, ZNF619, ESPNL, PDLIM1, LRMDA, ABCG4, PPP1CB, GP1BA, FOXD1, ADCK1, ZNF527, FOXJ2, FBXO16, GNA11, ZNF841, KLF10, ADGRA2, BMP2, ANKRD9, ZNF687, SLC2A7, ZNF425, NCKAP1, EFNA3,
MYD88, PPEF1, ZNF197, PCBP2, TIMELESS, ZNF345, LDAH, KLF12, PLCL2, KLF16, MPP2, PTPRE, ZSCAN25, TRIB3, WWC3, ACAP2, SLC9B2, RASAL1, BAZ1B, HLA-E, EP300, LRRC10, HSPA8, COL22A1, ZNF138,
RGS17, ZBTB12, PTEN, TRAF4, UBE2E1, SMURF1, RUNX3, KIF22, FMOD, PSMD3, DNAJC6, LRRC8A, UNG, ARL15, PYGM, MAP1LC3B, SOCS1, SAE1, ZNF18, PRDM5, ZNF334, LRIG2, PARP9, ABCA12, PSMB10,
TUBB8, RBM24, UBE2U, ALB, PPM1F, CBL, ABCA5, UGGT2, EPHB3, ELAC2, UBE2S, FOXP1, IFNAR2, MFN2, CACNA1C, PNPT1, KIF18B, TXNDC11, ATP10B, CSNK1A1, ZSCAN32, EXOC1, TNS1, H3C13, ISG20,
ZNF554, ZNF264, PIK3R4, SWT1, ZNF462, ZNF711, IGLON5, XPR1, ERAP1, PPM1D, PAPLN, DNAH7, CRB1, SUV39H1, LRFN4, TP53RK, INSRR, ZNF479, ZNF862, MYH10, RASAL2, DLG2, ZSCAN22, ZNF333, PRKACB,
GNB2, DUSP28, ERN2, CYTIP, SMC3, SYNJ2BP, VWCE, SMARCC1, HMGB1, MON2, CXCL1, SLFN11, KDELR3, FPGS, POTEE, IGSF9, RXFP1, IL10, SUPT5H, TGFB1I1, APOE, OSBP, FRMD5, AKAP7, H3-3B,
GIT2, HELLS, SEC13, IFNA1, MAP3K21, NEDD4, CCDC141, SH2D3C, ZNF32, PSMB8, NWD2, KDM6B, SP140L, RIPK1, RIGI, AGRN, TRIM16L, EPS15, PNMA8B, HECW1, KLHDC2, SPTBN1, NEURL1B, HNRNPA2B1, TRAF6,
APOBEC3B, SLFN14, ARAP1, SCN10A, CSNK1G2, ZBTB43, STING1, NOBOX, EPHX2, ZNF791, MAP2K4, ZNF551, BECN1, ZNF71, WWC2, LMCD1, DIS3L, SCUBE1, CASKIN1, ZNF585A, ITPKC, PUM1, OAS2, ZNF341, RCBTB2,
LEFTY1, ABCB10, TM7SF2, CD22, RPS27A, STX18, PDLIM2, DDX42, BCKDK, PRSS57, CMPK2, MPP1, CREB5, COPS2, UBA52, JUND, LMO7, CHD1L, ALX1, NLRP3, AKAP6, ZNF587, ALX3, GRID2IP, STMN1,
ZNF260, PTPN2, PSMA6, USH1C, GARIN6, ZSCAN18, PPL, ACAP1, RTCB, TRIM23, ZBP1, ZNF256, GNA13, SYVN1, YAP1, POLR2B, CXCL8, TAF5L, RTN4RL2, FKBP10, DNM1, AAK1, HSPA12A, ZNF84, ESCO1,
ZKSCAN8, ERO1B, UBE2L6, ZNF730, ZNF285, ARL5A, RB1, ZNF239, CSRP2, PSMD7, RANBP2, FLRT1, TXNDC8, CETN2, ZNF620, CORO1B, CDKN2C, SLC5A9, PPP1R16A, PPP2R5B, SP110, ZNF20, ROR2, ZNF442, ZNF66,
EFNA5, PPP1R12A, ITGAX, ZNF219, EGR2, PLCB2, ATG4C, RNF41, COP1, FBXW10, MPP3, ZNF135, MAP3K19, DRC11, SVEP1, ITSN1, VCP, UPF1, KIF25, HDAC7, ADAR, SLC2A11, NENF, DLL1, RNF125,
ZNF99, CHMP3, ZNF501, BIRC8, UBA1, UNCX, NLRX1, PTPN1, CHD9, MPND, SCN2A, CYTH2, PGA4, HSPA1B, SUPT20H, STAT1, FASLG, DLG3, TIAL1, PLET1, AIRE, UBQLN4, ZNF625, CATSPER2, STMN3,
ZNF317, ZNF705A, RAD54B, HYOU1, BGN, TNFSF10, IL1R1, ACTL6B, FURIN, MECP2, KLHL29, DDX60, TRUB1, SEC31A, DUSP26, ITPA, MCM6, POLR1B, MMS19, ALDH7A1, H3C2, PPP3R1, ZNF852, MED13L, GSPT1,
BRSK2, ZNF521, ZNF488, COPB1, FOXG1, OCA2, ZNF672, HSFX1, PSMB3, STK38L, ERBB4, CDC20, TBX1, PLCH1, LMX1A, HSPA2, H3C3, MCM4, PSMA7, EFCAB11, ANKRD52, SLC2A6, GNAI2, USP40, TONSL,
LRRC66, FOXF2, ACTRT1, PARVA, CSF2, CAP1, MAB21L3, ERP44, STYXL1, RAP2A, HSF2, KCTD3, CPN2, KPNA4, EML2, PSMF1, DLGAP3, RHOH, AJUBA, CCNE1, WDFY1, ZNF853, LHX1, ZNF559, BIRC2,
FKBP1B, WASL, CIITA, TAF5, PDLIM4, HMG20B, E2F7, WWP1, PPP3CB, TRPM2, GYS1, LRRTM2, ZNF214, NAE1, PARN, KATNAL1, RRAD, PTPRN2, CYP17A1, HES2, ILF3, TLR4, FAM20A, TRAP1, EIF4B,
OMG, VPS11, PUM2, PPP1CA, FOXD4, PRF1, ZNF451, PDPK1, WDR20, DOCK6, AGFG1, CTBP2, GUCA1A, SMURF2, RFX7, EPHA5, ZNF140, APPBP2, ITCH, CTDSP2, RBAK, SUV39H2, ZNF587B, ETNK1, YME1L1,
PLEC, TSKU, SCN3A, ZNF75D, PIK3C2B, ZNF519, MCM9, AEN, MAP3K20, CASP1, ZNF530, CHD5, RBL1, TCF7L2, ZNF117, SASH3, SLC11A1, PDE4B, NCALD, ERCC5, PRDM4, TRAPPC8, PSMB2, ABCB8, JUN,
HEY1, SCYL2, PTPDC1, XAF1, CASP8, UBQLN3, PTPN6, IQGAP1, ZBTB48, CENPA, GBF1, SH3PXD2A, ZFP42, STMN4, H6PD, RAP1A, HIPK3, LRRC8D, GDF9, ZNF517, SETD1A, LMTK2, ZNF76, SMG6, IST1,
ERCC1, BCL2L1, TEN1-CDK3, FERMT3, ETV1, BMP8B, ABCA1, ZBTB35, UBL4B, PPM1E, ZNF266, ATP2B4, SIN3B, LRRC8C, BIRC7, GRIP1, HIPK1, STAT5B, RTN4RL1, LEFTY2, ACTN1, MID1, MAP1LC3A, ZIM3, RRAS2,
NUMBL, MPI, STX6, DUX4L6, ATP1A3, HSPBP1, INF2, PRDM14, PSMD14, RGS10, RAP2C, CATSPER4, ZFP57, MYH2, FKBP1C, KATNA1, FOXS1, LTBP2, ITGB3, DDX1, PLK5, HSPA12B, CTDP1, DRC8, DOCK4,
LRPAP1, ZBTB25, TRHDE, FHDC1, BTBD10, LRRC4C, INHA, MAGI1, SLC2A9, IRAK4, TAF7, NIM1K, NCF2, PRKAB1, DRC3, FHL1, GNB3, UBE2T, GAS7, ZFP28, ZNF331, DNAJC3, LRATD2, ZBTB2, UBE2D1,
PSEN1, EPB41L4B, CHD1, PYCARD, SH3BP2, ZFP1, ZNF227, HIRA, GP9, NCAM2, GDF10, PCM1, MTF1, ZNF526, ESX1, MYO5A, RHOBTB1, TAF3, SAMD1, CARD11, LRCH4, CTSA, ACTR1A, ZNF485, LRCH1,
SLC12A2, ZNF79, SCAND1, LGSN, ZNF286B, EPB41L1, NME9, MRAS, SLC2A3, AURKB, ITGB5, DNER, RNASE3, DUSP23, TUBB4A, PTPRF, PSMD8, PLCD3, FHL2, H3C11, PARVG, ZNF549, H4C5, INPP5J, PTGS2,
HABP2, ZGRF1, FAU, MYO1G, RALGPS1, TAP1, CTCF, HDAC9, HIPK4, MIB1, LRRC7, PEMT, GEN1, ARF4, MID2, SLC33A2, HDAC3, ZBTB3, TMEM203, MYO5B, IFT122, PPIH, CYTH3, ARL9, ZNF814,
EGF, TMEM267, ABCF3, NFKB1, PSMD12, KPNA6, AIF1L, ABCA4, CD40, CD4, GRIP2, ANKFY1, CATSPER3, PSMD11, PSD2, RASL10B, IFIT5, HIVEP2, LRRIQ1, CSTF2T, MAPK11, ZNF764, TNFSF11, ZNF831, GRB2,
GNA12, NAP1L4, NKX3-1, SETD1B, DUX4L7, GAS2L1, LIG1, PLCB1, ZFP36L1, ITGBL1, SPAST, RHOJ, E2F8, PGRMC1, DNAH12, SMARCA4, SCN8A, ABCC4, GLIS2, EGR4, NPNT, DUSP15, ZNF627, SMTN, EHBP1L1,
IFNGR2, ZKSCAN3, ABCB7, SLC33A1, UBE2D3, MYH8, KERA, PRKAA2, SRD5A2, OASL, EHBP1, DEDD, DNAL1, CPPED1, GRK2, FOXD4L1, JAK2, DNAH5, TLR6, ZNF786, ZNF354A, MSR1, SLC2A10, OTP, TANK,
TLR1, CALB2, ZFP62, GAK, STXBP5, PDIA5, ZNF423, GNAI3, ATP11A, PTPRT, ZNF468, ZNF677, NFKB2, TUBB2A, DUSP5, DOCK11, ZNF302, POMT1, ALPK1, ZBTB14, RPS6, UBE3A, RABEP1, MTIF2, SP100,
ZNF596, LHX9, SLF1, ZNF224, ITGB2, ZNF844, ZBTB5, FRAT2, CSNK2A1, RGS11, FOXQ1, MCM7, RASD2, PAX6, ERCC6, RPLP0, POLH, KIF15, SESTD1, KIFAP3, HHAT, PIK3CA, ZNF607, ISL2, BUB3,
ACTC1, ZNF534, ATF4, ZNF705G, ZNF33A, SMC4, ZNF879, GNAS, TOP1, HPCAL1, FKBP9, AIM2, ZNF16, PIM2, ZNF611, SLC35B4, ABCF1, UBE3B, PDIA6, PKM, MAP1A, IL1RN, CORO2A, ZNF675, BMP15,
PABPC1L, IRS4, ZNF880, ENPP1, CREBBP, UBL4A, MBTPS1, PTK7, LRRC56, CWC27, ATP2A1, MXRA5, ZNF836, MAFK, FYN, WDR90, CASP5, PLCD1, IBTK, ZNF12, SEC61A1, ZNF17, FOXO4, ZNF268, KPNA1,
ZNF391, UBQLNL, CTCFL, TELO2, GTF2B, ACO1, SHANK1, ALDH18A1, SHPK, ARL3, PGS1, SMARCAL1, STAT3, BOK, CYB5B, FOXL2, FOXA2, PRKCE, CDK17, STAB2, DLG5, DNAH17, ZBTB1, YY2, ZFP91,
MIXL1, RAD54L2, ZNF101, MYL4, DERL1, ARFGEF1, NAP1L5, APOBEC3C, ADA, DSP, MAP3K5, DUSP1, FKBP15, ZKSCAN5, RHOQ, RABL2A, OTUD7B, H3-3A, SERPINB5, RBPJL, SLIT1, FRAT1, DHX36, COPS6, SOS2,
ATP13A2, ZNF716, DOCK3, APOB, NFKBID, MEF2B, UBE2R2, CDKN2A, CDK19, FERMT1, SOCS4, FBXO8, TNF, NKRF, FOLH1, ZNF250, FOXO6, PPP1R12C, SCN11A, ITPKB, UBD, BTRC, ALAS2, MOSPD1, IL16,
DVL1, H3C10, ZNF699, ANKRD44, LIMS4, ZNF281, RHEB, MRRF, VPS35, PDIA2, RBPJ, EIF2AK4, DUSP29, SLBP, CNPPD1, PRKRA, MIB2, PLK4, TMEM14A, SEL1L3, WIZ, ZBTB26, ARL8B, RND1, ZNF134,
FOXI1, MYO5C, ILK, RCC1, HSPBAP1, HPGDS, LLGL1, SPTA1, RFX2, BIRC3, VEZF1, ANKK1, ATP8B4, FBN2, ZNF705D, TRAF7, ASPM, ZBTB46, MFHAS1, ZNF812P, PPP2CB, GNB4, LCP1, HERC5, TAB1,
GNAI1, REPIN1, UBE2W, ZNF765, TRAFD1, DUSP13B, DIRAS1, MCM2, TFRC, ZNF774, ZIK1, ZNF816, GSC2, ZIC2, GDF1, TRIP13, DRC5, SCN4A, CASP4, SGK3, ZNF136, SUB1, GRK3, KMT2A
